TECTB (Homo sapiens): relations recorded in curated interaction databases

TECTB interacts with ACIN1 (BioGRID) [PMID 33961781]; AGPAT5 (BioGRID) [PMID 33961781]; ARL6IP5 (BioGRID) [PMID 33961781]; CKAP4 (BioGRID) [PMID 33961781]; DAD1 (BioGRID) [PMID 33961781]; DDX27 (BioGRID) [PMID 33961781]; DNTTIP2 (BioGRID) [PMID 33961781]; H2AC11 (BioGRID) [PMID 33961781]; H2AC13 (BioGRID) [PMID 33961781]; H2AC15 (BioGRID) [PMID 33961781]; H2AC16 (BioGRID) [PMID 33961781]; H2AC17 (BioGRID) [PMID 33961781]; H2AC21 (BioGRID) [PMID 33961781]; H3-7 (BioGRID) [PMID 33961781]; IDH2 (BioGRID) [PMID 33961781]; MACROH2A1 (BioGRID) [PMID 33961781]; MAK16 (BioGRID) [PMID 33961781]; MAT1A (BioGRID) [PMID 33961781]; MTCH2 (BioGRID) [PMID 33961781]; NDUFA2 (BioGRID) [PMID 33961781]; NOC2L (BioGRID) [PMID 33961781]; NOC4L (BioGRID) [PMID 33961781]; NOL11 (BioGRID) [PMID 33961781]; PRPF40A (BioGRID) [PMID 33961781]; PTPN1 (BioGRID) [PMID 33961781].
TECTB interacts with PTRH2 (BioGRID) [PMID 33961781]; PWP2 (BioGRID) [PMID 33961781]; RAP1B (BioGRID) [PMID 33961781]; RDH11 (BioGRID) [PMID 33961781]; RETSAT (BioGRID) [PMID 33961781]; SSRP1 (BioGRID) [PMID 33961781]; SUPT16H (BioGRID) [PMID 33961781]; TBL3 (BioGRID) [PMID 33961781]; TOMM22 (BioGRID) [PMID 33961781]; TOMM40 (BioGRID) [PMID 33961781]; UTP15 (BioGRID) [PMID 33961781]; UTP18 (BioGRID) [PMID 33961781]; WDR3 (BioGRID) [PMID 33961781]; WDR36 (BioGRID) [PMID 33961781]; ZMPSTE24 (BioGRID) [PMID 33961781].